# Ketanserin

Organism: Homo sapiens
Source: DSigDB
Evidence: ChEMBL activity

Targets (6):
- CYP2C19 (cytochrome P450 family 2 subfamily C member 19): Potency 2511.9 nM; AC50 2511.89 nM
- CYP2C9 (cytochrome P450 family 2 subfamily C member 9): Potency 3981.1 nM; AC50 3981.07 nM
- DRD1 (dopamine receptor D1): Potency 5623.4 nM
- EHMT2 (euchromatic histone lysine methyltransferase 2): Potency 794.3 nM
- HPGD (15-hydroxyprostaglandin dehydrogenase): Potency 7943.3 nM
- HTR7 (5-hydroxytryptamine receptor 7)
